Organism: Homo sapiens
Source: DGIdb

Targets (51):
- ABL1 (ABL proto-oncogene 1, non-receptor tyrosine kinase): DTC
- ALK (ALK receptor tyrosine kinase): CIViC, DTC, JAX-CKB
- AR (androgen receptor): DTC
- AURKA (aurora kinase A): DTC
- AURKB (aurora kinase B): DTC
- CDK7 (cyclin dependent kinase 7): DTC
- CSF1R (colony stimulating factor 1 receptor): inhibitor; ChEMBL, DTC, GuideToPharmacology
- CXCL8 (C-X-C motif chemokine ligand 8): PharmGKB
- CYP2C8 (cytochrome P450 family 2 subfamily C member 8): PharmGKB
- CYP3A4 (cytochrome P450 family 3 subfamily A member 4): PharmGKB
- EWSR1 (EWS RNA binding protein 1): CIViC
- FGFR1 (fibroblast growth factor receptor 1): inhibitor; CIViC, ChEMBL, DTC, GuideToPharmacology, JAX-CKB
- FGFR2 (fibroblast growth factor receptor 2): CIViC, DoCM, JAX-CKB, PharmGKB
- FGFR3 (fibroblast growth factor receptor 3): inhibitor; CIViC, ChEMBL, JAX-CKB
- FLT1 (fms related receptor tyrosine kinase 1): inhibitor; ChEMBL, ClearityFoundationClinicalTrial, DTC, GuideToPharmacology, MyCancerGenome, MyCancerGenomeClinicalTrial, TALC, TdgClinicalTrial
- FLT4 (fms related receptor tyrosine kinase 4): inhibitor; CIViC, ChEMBL, ClearityFoundationClinicalTrial, GuideToPharmacology, MyCancerGenome, MyCancerGenomeClinicalTrial, PharmGKB, TALC, TdgClinicalTrial
- FYN (FYN proto-oncogene, Src family tyrosine kinase): DTC
- HDAC2 (histone deacetylase 2): CIViC
- HFE (homeostatic iron regulator): PharmGKB
- HIF1A (hypoxia inducible factor 1 subunit alpha): PharmGKB
- HLA-B (major histocompatibility complex, class I, B): FDA, PharmGKB
- IGF1R (insulin like growth factor 1 receptor): DTC
- ITK (IL2 inducible T cell kinase): inhibitor; ChEMBL
- KDR (kinase insert domain receptor): inhibitor; CIViC, ChEMBL, ClearityFoundationClinicalTrial, DTC, GuideToPharmacology, MyCancerGenome, MyCancerGenomeClinicalTrial, PharmGKB, TALC, TdgClinicalTrial
- KIT (KIT proto-oncogene, receptor tyrosine kinase): inhibitor; ChEMBL, GuideToPharmacology, MyCancerGenome, MyCancerGenomeClinicalTrial, TALC
- LCK (LCK proto-oncogene, Src family tyrosine kinase): inhibitor; ChEMBL, DTC
- LIMK1 (LIM domain kinase 1): DTC
- LTK (leukocyte receptor tyrosine kinase): DTC
- MAP4K4 (mitogen-activated protein kinase kinase kinase kinase 4): DTC
- MAPK8 (mitogen-activated protein kinase 8): DTC
- MAPK9 (mitogen-activated protein kinase 9): DTC
- MET (MET proto-oncogene, receptor tyrosine kinase): DTC
- MTOR (mechanistic target of rapamycin kinase): CIViC
- NEK2 (NIMA related kinase 2): DTC
- NF1 (neurofibromin 1): CGI
- NR1I2 (nuclear receptor subfamily 1 group I member 2): PharmGKB
- NRAS (NRAS proto-oncogene, GTPase): JAX-CKB
- PBRM1 (polybromo 1): JAX-CKB
- PDGFRA (platelet derived growth factor receptor alpha): inhibitor; ChEMBL, ClearityFoundationClinicalTrial, DTC, MyCancerGenome, MyCancerGenomeClinicalTrial, TALC
- PDGFRB (platelet derived growth factor receptor beta): inhibitor; ChEMBL, ClearityFoundationClinicalTrial, DTC, GuideToPharmacology, MyCancerGenome, MyCancerGenomeClinicalTrial, TALC
- PPARD (peroxisome proliferator activated receptor delta): DTC
- PTK2 (protein tyrosine kinase 2): DTC
- RET (ret proto-oncogene): DTC
- SCGB3A1 (secretoglobin family 3A member 1): PharmGKB
- TAOK1 (TAO kinase 1): DTC
- TNK2 (tyrosine kinase non receptor 2): DTC
- TP53 (tumor protein p53): CIViC, JAX-CKB
- UGT1A1 (UDP glucuronosyltransferase family 1 member A1): CGI, FDA, PharmGKB
- VEGFA (vascular endothelial growth factor A): PharmGKB
- VHL (von Hippel-Lindau tumor suppressor): JAX-CKB
- YES1 (YES proto-oncogene 1, Src family tyrosine kinase): DTC

Compound: PAZOPANIB
